Organism: Drosophila melanogaster
Source: Alliance of Genome Resources disease annotations
Evidence codes: IEA electronic annotation

Associated genes (4):
- Pglym78 (Phosphoglyceromutase 78): implicated via orthology, IEA based on PGAM2 (Hsa)
- CG7059 (uncharacterized protein): implicated via orthology, IEA based on PGAM2 (Hsa)
- Pglym87 (Phosphoglyceromutase 87): implicated via orthology, IEA based on PGAM2 (Hsa)
- Lpin (Lipin): implicated via orthology, IEA based on LPIN1 (Hsa), PAH1 (Sce)

Disease: myoglobinuria
A myopathy that is characterized by an increased urinary excretion of myoglobin.
Identifier: DOID:0080108
Synonyms: myoglobinurias
Parent terms: is a myopathy; is a Rhabdomyolysis
